Organism: Homo sapiens
Source: Enrichr library Jensen DISEASES
Set type: genes associated with a disease
Resource: http://diseases.jensenlab.org/

Genes (225):
PPBP, SLC4A1, NPPB, ITGB3, SLC1A2, CPB2, CXCL12, NES, CREB1, TNNI3, NOX1, IL6, ACE2, RPSA, F5, LEP, ASAH1, DPP4, RPA1, APOE, FGB, SNRPB, F2R, TNNT1, NGF,
S100B, SYP, SERPINF2, MRAS, AVP, EDA, THBD, MTHFR, CD68, PPARG, EPO, PPP1R12A, SERPINE1, NOS1, DECR1, GDNF, CXCL8, COG2, NFE2L2, CSF3, PARP1, SERPINI1, KANTR, TWIST1, PTGS1,
HCK, CXCR4, CD1A, WDTC1, CYBB, VCAM1, CALM1, NPPA, IRX2-DT, MT-TK, TNNT2, DCX, NOTCH1, NOX4, PCLAF, GRIN2A, ERCC6L, DFFA, CD40LG, AGTR1, F2, APOB, ADIPOQ, ENO2, ATP12A,
VWF, ITGA2B, VEGFA, IL31RA, SMUG1, NTRK2, KDR, ADRB1, TFPI, APOH, F3, ADAMTS2, LPA, BBS2, PDCD10, AIF1, RTN4R, PLG, CASP3, RGMB, ANGPT1, DLG4, PLA2G1B, ZFHX3, ERG,
PDE4D, CLDN5, TRPM4, MGAM, ADIRF, HABP2, TSPAN33, MBP, CYP4F2, TAC1, XK, SELE, PCSK5, PPIG, BCO1, P2RY12, VSIR, APOA1, GLA, TLR4, ACTA2, PF4, CST3, HMGCR, FOS,
EPHX2, MT-TL1, PVR, PLAT, KNG1, RTN4, MAPT, CD34, SDSL, ITGA2, PTP4A1, ADAMTS13, LIPN, ZMYM2, GRIN2B, F7, SLC12A3, GFAP, GP6, LATS2, NOTCH4, VKORC1, EPRS1, MRS2, RHOA,
TNFRSF13B, TJP1, AQP4, GAP43, GP1BA, AGTR2, PON1, PRKCH, MMP3, CALM2, TGFB1, TSKU, TSPO, COL4A1, MMP9, F10, PLP1, ALB, PTGES, ASPSCR1, SAMHD1, ACE, ALOX5AP, IL1B, ACSL5,
REN, CCL2, MPO, NOTCH3, BDNF, EDNRB, LMNA, ADM, PCSK9, ACSL6, POMC, HTR7, PROCR, EDN1, MMD, BRD4, NOS3, RBFOX3, KRIT1, SERPINC1, PCLO, PLA2G7, EP300, AFG2A, SELP,
TCAP, AGT, MLX, INS, PTGS2, PIK3C2A, MAP2, OCLN, SLC25A16, CYP2C19, TTR, IGF1, CREM, CCM2, CRP, NGB, CALM3, TNF, PANX1, F11, RRS1, KLK4, ICAM1, ATP4A, SP6

Gene list: Cerebrovascular disease
